Organism: Homo sapiens
Source: miEAA, GO Annotations indirect mature

microRNAs (81):
hsa-miR-4251 hsa-miR-4659b-5p hsa-miR-4728-5p hsa-miR-887-5p hsa-miR-3934-5p hsa-miR-4696 hsa-miR-5586-3p hsa-miR-6761-5p hsa-miR-218-5p hsa-miR-3925-3p hsa-miR-655-5p hsa-miR-4751 hsa-miR-4283 hsa-miR-4736 hsa-miR-542-3p hsa-miR-6788-5p hsa-miR-4270 hsa-miR-31-5p hsa-miR-6815-5p hsa-miR-4294 hsa-miR-634 hsa-miR-6779-5p hsa-miR-6799-5p hsa-miR-6883-5p hsa-miR-18b-5p
hsa-miR-6872-3p hsa-miR-4504 hsa-miR-1827 hsa-miR-30b-3p hsa-miR-6785-5p hsa-miR-1207-5p hsa-miR-4763-3p hsa-miR-1273h-5p hsa-miR-6846-5p hsa-miR-4425 hsa-miR-4668-5p hsa-miR-7106-5p hsa-miR-4704-3p hsa-miR-125a-3p hsa-miR-4693-3p hsa-miR-4785 hsa-miR-764 hsa-miR-6889-5p hsa-miR-5581-3p hsa-miR-3689c hsa-miR-30c-1-3p hsa-miR-6805-5p hsa-miR-4501 hsa-miR-1915-3p hsa-miR-1294
hsa-miR-26b-5p hsa-miR-4329 hsa-miR-6780a-5p hsa-miR-3689b-3p hsa-miR-6825-5p hsa-miR-99b-3p hsa-miR-4725-3p hsa-miR-6124 hsa-miR-542-5p hsa-miR-99a-3p hsa-miR-4316 hsa-miR-7150 hsa-miR-4779 hsa-miR-6777-5p hsa-miR-6783-5p hsa-miR-6764-5p hsa-miR-6754-5p hsa-miR-4271 hsa-miR-6780b-5p hsa-miR-6848-5p hsa-miR-615-3p hsa-miR-377-5p hsa-miR-6865-5p hsa-miR-30c-2-3p hsa-miR-4441
hsa-miR-3689a-3p hsa-miR-6796-3p hsa-miR-149-3p hsa-miR-4659a-5p hsa-miR-6086 hsa-miR-92a-1-5p

microRNA set: dolichol-phosphate-mannose synthase complex (GO:0033185)
